# PMC10139073__F2

Organism: Homo sapiens
Source: Harmonizome dataset PFOCR Pathway Figure Associations 2024
Set type: pathway
Association: protein-pathway associations extracted from figures in published literature
Measurement: association by literature curation

S1PR function in osteogenic cells (Pathway Figure Optical Character Recognition, )

Genes (9):
RHO, MT-CO2, S1PR3, CTNNB1, S1PR2, S1PR1, RUNX2, SPHK1, S1PR4

Study: PMC10139073
Link: https://pfocr.wikipathways.org/figures/PMC10139073__F2.html
